Fetal Development-L2-Eye-Retinal Pigment Cells
Homo sapiens, Enrichr library Azimuth 2023

Set type: marker genes of a cell type
Resource: https://azimuth.hubmapconsortium.org/

Genes (9):
- TYRP1 (tyrosinase related protein 1)
- RPE65 (retinoid isomerohydrolase RPE65)
- SLC38A11 (solute carrier family 38 member 11)
- LINC00276 (long independently transcribed non-coding RNA 276)
- COL8A1 (collagen type VIII alpha 1 chain)
- BEST1 (bestrophin 1)
- PMEL (premelanosome protein)
- TYR (tyrosinase)
- RP11-690J15.1
